Set: Non-epidermolytic palmoplantar keratoderma ORPHA:2337
Species: Homo sapiens
Database: Enrichr library Orphanet Augmented 2021
Set type: genes associated with a disease
Resource: http://www.orphadata.org/

Genes (101):
KRT78 RASSF10 CYP2A13 PSCA MAL2 KLK10 VTCN1 LGALS7B FUT3 SCNN1A CBLC GJB3 KRT6B MSLN IL20RA TEX26 PADI1 KLK12 LY6D MAPK15 CR392000 KRT4 MUC5AC WFDC6 EPHX3
MORN5 TMEM61 CXCL17 SYT8 KRT19 KLK11 ALDH3A1 CDS1 WFDC2 SPRR1B CIMIP1 KLK13 SERPINB4 CFAP90 SLC6A14 STOML3 TRIM29 SCGB2A1 FXYD3 SPMIP6 KRT17 GJB5 SDR16C5 GSTA3 MUC4
SCEL FOXJ1 S100A14 DUOXA2 ATP6V0A4 SERPINB3 VWA2 ADH7 SPRR3 PPL AQP5 CIMAP3 SLC44A4 AQP2 EHF EPS8L1 TEKT1 TMEM190 AKAP14 BPIFB1 TACSTD2 ALDH3B2 EPN3 FAM3D CD164L2
AGR3 PIP TSPAN1 HS3ST6 SCGB1A1 SPINK5 PROM1 RAB25 MSMB PRSS22 GAS2L2 KRT6A ZBTB7C SERPINB13 C11orf97 GJB4 DUOXA1 CYP4X1 ATP12A CFAP144 LGALS7 TMEM125 CFAP126 LRRC10B ANKRD66
BPIFA1
